Organism: Candida albicans SC5314
Source: Gene Ontology annotations
Aspect: biological process
Evidence codes: IBA biological aspect of ancestor; IEA electronic annotation

Genes annotated directly (9):
- SMX2: acts upstream of or within, IEA
- SMD3 (mRNA splicing protein): acts upstream of or within, IEA | involved in, IBA
- CAALFM_C601200WA (uncharacterized protein): acts upstream of or within, IEA | involved in, IBA
- CAALFM_C503110CA (mRNA splicing protein): acts upstream of or within, IEA
- SMD1: acts upstream of or within, IEA | involved in, IBA
- YHC1: acts upstream of or within, IEA
- SMD2 (mRNA splicing protein): involved in, IBA
- SME1: involved in, IBA
- LSM4: involved in, IBA

Further genes annotated to more specific terms (2):
CAALFM_C112670CA, CAALFM_C206650CA

GO term: spliceosomal snRNP assembly
The aggregation, arrangement and bonding together of one or more snRNA and multiple protein components to form a ribonucleoprotein complex that is involved in formation of the spliceosome.
Identifier: GO:0000387
Parent terms: is a protein-RNA complex assembly; part of mRNA splicing, via spliceosome
Child terms with annotated genes: spliceosomal tri-snRNP complex assembly (2)
